Organism: Homo sapiens
Source: Enrichr library Rummagene signatures
Set type: gene sets mined from supplementary tables of open-access papers
Resource: https://rummagene.com/

Labelled up (587):
ABCD1, ABCF2, ABCF2-H2BK1, ACAT2, ACHE, ACLY, ACOX3, ACSS2, ACTN4, ACTR5, ACVR1, ADAM19, ADAM9, ADAMTS15, ADGRG6, ADRM1, AEBP1, AEN, AHNAK2, AHSA1, AIFM1, AIFM2, AK9, AKAP5, AKIP1,
AKR1C1, AKR1C2, AKR1C3, AKR1C4, AKT1S1, ALAD, ALDH1L2, ALG8, ALS2, AMIGO2, ANK1, ANKRD1, ANKRD13B, ANKRD54, ANXA1, AP2S1, AQP1, AQP3, ARAP3, ARG2, ARL4C, ARMC7, ARRB1, ATF4, ATG101,
ATP1B3, ATP2A3, ATP6V0E1, ATP6V1D, AVEN, BAX, BCCIP, BCL2L1, BHLHE40, BICD1, BMP10, BMS1, BOK, BRIX1, BTN2A1, BTN2A2, BTN2A3P, BYSL, CA8, CAB39L, CABLES1, CALD1, CAMSAP2, CAPN2, CARHSP1,
CBR1, CC2D1B, CCDC142, CCDC3, CCDC90B, CCT2, CD151, CD55, CD63, CDC123, CDC42BPA, CDC42EP1, CDC42EP4, CDHR1, CDK2AP2, CDKN1A, CEBPB, CFAP251, CHCHD4, CHMP7, CHPF2, CHST1, CHST15, CHST7, CIAO2B,
CKB, CLCN6, CLIP1, CLP1, CNN1, CNN3, CNST, CNTFR, COASY, CORO1C, CPA4, CPNE1, CREB3, CRYAB, CSDC2, CSPG5, CSPP1, CSRP1, CSRP2, CSRP3, CTC1, CTF1, CUEDC1, CXCL12, CYB5R1,
CYP2R1, DAGLB, DAPK3, DCLK3, DDA1, DDIT3, DDX23, DDX39A, DES, DHCR24, DHCR7, DHX34, DHX38, DHX8, DMAC2, DNAJA1, DNTTIP2, DPP9, DPYSL3, DRP2, DUOXA2, DUSP3, DUSP4, DYNC1LI1, DYNLT1,
EBNA1BP2, EBP, EDA2R, EFHD1, EGF, EGLN3, EIF2B4, EIF2S2, EIF6, EMC7, EMP3, ENO2, ENO3, ENPP1, ENTR1, EPHA2, ESF1, ESYT3, ETV5, FADS2, FAM174C, FAM219A, FARP1, FAS, FASN,
FASTKD5, FBXO2, FDFT1, FDPS, FHL1, FKBP4, FLNA, FNDC3B, FOSL1, FSCN1, FSD1, FST, FSTL3, FTL, FZD2, G6PD, GADD45A, GCLC, GDF15, GDI1, GEM, GFY, GPAT3, GPATCH4, GPC1,
GPR137, GPX3, GREP1, GSTO1, GTPBP4, H1-2, H2BC11, HAGH, HBS1L, HDHD3, HEATR1, HECTD3, HES6, HMGCR, HMGCS1, HOPX, HPS5, HSD17B7, HSP90AA1, HSP90AA4P, HSPB1, HSPB8, HSPH1, HTATIP2, ICE1,
ICMT, IER5, IFRD1, IGF2R, IGSF8, IKBIP, IL6R, ILDR2, ILKAP, INA, INHA, INKA2, INPP1, INPP5K, INSIG1, ITGA5, ITPKB, ITSN1, JMJD6, JTB, JUND, KCNC4, KCNK3, KCTD17, KCTD7,
KEAP1, KIF5C, KIFAP3, KIRREL1, KLC2, KLF7, KLHL11, KLHL4, KMT5A, KRABD3, KRT80, LAD1, LARP6, LDHA, LDLR, LDLRAP1, LEFTY2, LEMD2, LEO1, LETM2, LGALS1, LIPG, LMAN2L, LONP1, LPIN1,
LRP8, LRRC32, LRWD1, LSG1, LTV1, LYNX1, LYNX1-SLURP2, LZTS3, M6PR, MADD, MAF1, MAFK, MAK16, MAP1A, MAP1LC3A, MAP2, MAP7D1, MAPRE3, MARK3, MASP1, MAZ, MBD3, MBD4, MCAM, MCOLN1,
MDM2, ME1, METTL13, MFN2, MICA, MICAL2, MICB, MIEN1, MLF2, MLLT11, MMAB, MPHOSPH10, MPP3, MRAS, MRPS18A, MRPS5, MRPS6, MRTFA, MSANTD3, MSMO1, MT1X, MT2A, MVD, MXRA7, MYO1C,
MYOZ3, MYRF, NAA60, NACAD, NANOS1, NAPB, NDNF, NDUFAF1, NECTIN2, NEU1, NEURL4, NFX1, NGFR, NIPAL3, NIPAL4, NOL6, NOP16, NOP2, NPC1, NPLOC4, NPPA, NPPB, NPTXR, NQO1, NR4A3,
NSDHL, NUDT5, NXN, OCRL, OLFM2, OPHN1, OPN3, OTUD3, OXCT1, P3H1, P3H2, P4HA1, P4HA2, PAK1IP1, PANX1, PARP6, PARVA, PC, PCGF1, PCNX4, PCSK7, PDE4A, PDLIM3, PEA15, PEF1,
PELO, PFDN2, PFKFB3, PHLDA3, PI4K2A, PITPNM1, PITPNM2, PKIB, PKIG, PLEKHA1, PLK3, PLOD1, PLOD3, PLS1, PLXND1, PMEPA1, PNPLA3, PNPLA6, POLDIP3, POLG, POLH, POLR1C, POMT2, POPDC1, POR,
PPM1D, PPP1R13L, PPP2R5B, PPP4R3A, PRCC, PREP, PROSER2, PRPF3, PSMC4, PTCHD4, PTMS, PTP4A1, PTPRE, PUM3, PVR, QSOX2, RAB15, RAB33A, RAB3GAP1, RAB3IP, RAF1, RAI14, RAP2B, RARA, RASL11B,
RASSF2, RBM6, RGS19, RGS2, RGS3, RHBDD3, RIC8A, RIPK1, RMC1, RNF10, RNF6, ROCK2, RPN2, RPP25, RPP38, RPS27L, RRM2B, RRP12, RUSC2, SALL1, SAMD1, SAMD11, SART1, SCD, SDR39U1,
SERPINE1, SESN2, SETD3, SH3D19, SHB, SHMT2, SLC12A4, SLC1A3, SLC22A23, SLC25A45, SLC2A13, SLC3A2, SLC4A2, SLC5A3, SLC6A6, SLC6A9, SLC7A5, SLC7A6, SLITRK4, SLTM, SLX4, SMARCAL1, SMG5, SMG8, SMPD2,
SNRPA1, SP6, SPATS2L, SPP1, SPRED3, SPRY4, SPSB1, SQLE, SQSTM1, SRC, SRFBP1, SRRT, SSU72, ST3GAL2, ST6GAL1, STAT4, STIP1, SUN2, SUPV3L1, SV2C, SYNJ2, SYNM, SYNPO, SYNPO2L, SYT11,
SYTL5, TARS1, TBK1, TCOF1, TDRD7, TEAD3, TEP1, TFE3, TFIP11, TFPI2, TGFB1, TGIF1, THBS1, TINAGL1, TJP2, TKT, TMCC2, TMEM11, TMEM147, TMEM186, TMEM51, TMEM97, TNFAIP1, TNFRSF10A, TNFRSF10B,
TNFRSF10C, TNFRSF10D, TNFRSF1A, TNFRSF21, TNNT1, TOP3A, TOP3B, TOR1B, TRAPPC14, TRAPPC8, TRIAP1, TRIB1, TRIM47, TRIM55, TRIP10, TTC13, TUBA4A, TUBB2B, TYW1, TYW1B, UACA, UBASH3B, UBE2J2, UBQLN4, UFD1,
URB2, USP32, USP6, UTP25, UTP6, WDR1, WDR27, WDR55, WDR74, YIF1A, ZBTB7B, ZC3H15, ZDHHC16, ZDHHC2, ZFAND2B, ZFHX2, ZFP28, ZNF117, ZNF202, ZNF462, ZNF490, ZNF524, ZNF595, ZNF597, ZNF668,
ZNF708, ZNF716, ZNF718, ZNF726, ZNF728, ZNF732, ZNF768, ZNF787, ZNF90, ZNFX1, ZPR1, ZSCAN22

Set: PMC5918264-mmc2.xlsx-ctl Vs Str Up In Str txt-GeneName
Study: PMC5918264
